nuclear receptor-mediated glucocorticoid signaling pathway
Rattus norvegicus, Gene Ontology annotations

A nuclear receptor-mediated signaling pathway initiated by a glucocorticoid binding to an intracellular receptor of the nuclear receptor protein family, and ending with regulation of a downstream cellular process, e.g. transcription.

Identifier: GO:0042921
Synonyms: intracellular glucocorticoid receptor signaling pathway
Parent terms: is a nuclear receptor-mediated corticosteroid signaling pathway
Aspect: biological process
Evidence codes: IEA electronic annotation; ISO sequence orthology

Genes annotated directly (4):
- Nedd4 (NEDD4 E3 ubiquitin protein ligase): involved in, ISO
- Nr3c1 (nuclear receptor subfamily 3, group C, member 1): acts upstream of or within, ISO | involved in, IEA; ISO
- Ptges3 (prostaglandin E synthase 3): acts upstream of or within, ISO
- Ywhah (tyrosine 3-monooxygenase/tryptophan 5-monooxygenase activation protein, eta): involved in, IEA; ISO
